Compound: WAY-642919
Species: Homo sapiens
Database: Probes & Drugs

Targets (4):
- IMPA1 (inositol monophosphatase 1): biochemical pActivity 4.55
- KMT2A (lysine methyltransferase 2A): biochemical pActivity 5.4
- MAPT (microtubule associated protein tau): biochemical pActivity 4.65
- MEN1 (menin 1): biochemical pActivity 5.4
